GO term: trans-2-enoyl-CoA reductase (NADPH) activity
Species: Pseudomonas aeruginosa PAO1
Database: Gene Ontology annotations
Description: Catalysis of the reaction: acyl-CoA + NADP+ = trans-2,3-dehydroacyl-CoA + NADPH + H+.
Identifier: GO:0019166
Parent terms: is a oxidoreductase activity, acting on the CH-CH group of donors, NAD or NADP as acceptor
Aspect: molecular function
Evidence codes: IEA electronic annotation

Genes annotated directly (1):
- atuB (citronellol catabolism dehydrogenase): enables, IEA
